Weyers acrofacial dysostosis
Homo sapiens, Alliance of Genome Resources disease annotations

An acrofacial dysostosis characterized by dental anomalies, nail dystrophy, postaxial polydactyly, and mild short stature that has material basis in heterozygous mutation in the genes EVC2 or EVC on chromosome 4p16.2.

Identifier: DOID:0111571
Synonyms: acrodental dysostosis of Weyers; acrofacial dysostosis of Weyers; acrofacial dysostosis, Weyers type; Curry Hall syndrome; WAD; Weyers acrodental dysostosis
Parent terms: is a autosomal dominant disease; is a acrofacial dysostosis; is a Congenital Limb Deformities; is a Multiple Abnormalities; is a Tooth Abnormalities
Evidence codes: IAGP association of genotype and phenotype

Associated genes (2):
- EVC (EvC ciliary complex subunit 1): implicated, IAGP
- EVC2 (EvC ciliary complex subunit 2): implicated, IAGP
